Signaling by ALK
Rattus norvegicus, Reactome, Enrichment Map gene sets

Identifier: 10185075
Note: members projected from human orthologs

Genes (20):
Alk, Alkal1, Alkal2, Ep300, Hdac1, Hdac2, Hdac3, Irs1, Jak3, Mdk, Pik3ca, Pik3cb, Pik3r1, Pik3r2, Plcg1, Ptn, Ptpn6, Ptprz1, Shc1, Stat3
